Organism: Mus musculus
Source: Gene Ontology annotations
Aspect: biological process
Evidence codes: IDA direct assay

Genes annotated directly (1):
- Rpl38 (ribosomal protein L38): acts upstream of or within, IDA PMID:21529712

GO term: 90S preribosome assembly
The aggregation, arrangement and bonding together of proteins and RNA molecules to form a 90S preribosome. The 90S preribosome represents the complex that forms on the primary rRNA transcript before it splits into the small subunit and large subunit portions.
Identifier: GO:0034463
Parent terms: is a protein-RNA complex assembly; part of cytosolic ribosome assembly
